# Dementia of frontal lobe type

Organism: Homo sapiens
Source: Enrichr library DisGeNET
Set type: genes associated with a disease
Resource: https://www.disgenet.org

Genes (9):
- APOE (apolipoprotein E)
- CHCHD10 (coiled-coil-helix-coiled-coil-helix domain containing 10)
- CSF1R (colony stimulating factor 1 receptor)
- CYP27A1 (cytochrome P450 family 27 subfamily A member 1)
- MAPT (microtubule associated protein tau)
- PSEN1 (presenilin 1)
- TBP (TATA-box binding protein)
- TREM2 (triggering receptor expressed on myeloid cells 2)
- TYROBP (transmembrane immune signaling adaptor TYROBP)
